Organism: Homo sapiens
Source: Harmonizome dataset CTD Gene-Chemical Interactions
Set type: chemical
Association: gene-chemical associations by manual literature curation
Measurement: association by literature curation

Genes (19):
- CALCA (calcitonin related polypeptide alpha)
- CAT (catalase)
- CCL20 (C-C motif chemokine ligand 20)
- CCL3 (C-C motif chemokine ligand 3)
- CCL5 (C-C motif chemokine ligand 5)
- CCN2 (cellular communication network factor 2)
- CYP1A2 (cytochrome P450 family 1 subfamily A member 2)
- IL1B (interleukin 1 beta)
- IL6 (interleukin 6)
- NGF (nerve growth factor)
- NOS2 (nitric oxide synthase 2)
- PLA2G4A (phospholipase A2 group IVA)
- PTGS1 (prostaglandin-endoperoxide synthase 1)
- PTGS2 (prostaglandin-endoperoxide synthase 2)
- SLC2A4 (solute carrier family 2 member 4)
- SOCS3 (suppressor of cytokine signaling 3)
- SOD1 (superoxide dismutase 1)
- TAC1 (tachykinin precursor 1)
- TNF (tumor necrosis factor)

Set: rofecoxib
Link: http://ctdbase.org/detail.go?type=chem&acc=C116926
